Organism: Macaca mulatta
Source: Gene Ontology annotations
Aspect: molecular function
Further genes annotated only to more specific terms: 630
Evidence codes: IBA biological aspect of ancestor; IEA electronic annotation; ISS sequence or structural similarity

Genes annotated directly (1):
- GAS6 (growth arrest specific 6): enables, IEA; ISS

Genes annotated directly: enables, IEA (148):
AXIN1, MAVS, TJP2, PAK4, TRIM11, KRTCAP2, SHARPIN, TIRAP, FAM120A, SMDT1, KANK1, TAX1BP1, ELOF1, DVL3, PRPF31, LAMP2, MORC3, CNTLN, ARF6, TRIM6, NMD3, TRIM32, CHPF, RAPSN, SUFU,
POLDIP2, GPHN, MYO1F, IQCB1, CD3E, SPACA6, SLC35D3, SIKE1, NEFL, MICALL1, RANBP2, MAPRE2, AMFR, FSCN2, TRAF6, TPGS2, ARRB2, LOC719351, TPGS1, BAG3, IRS2, CALR, ZC3H18, WDR73, DGCR8,
FSCN1, GMEB1, MLST8, PCM1, RAB11FIP3, BBS4, XRCC4, WARS1, EXOC7, UBL7, FADD, FBXW7, IRGQ, CPT1A, GRB2, HCFC1, PYCARD, MAD2L2, SQSTM1, RAD54B, CACHD1, GATAD2A, TASOR, STXBP2, RAPGEF4,
ECSIT, OPTN, TASOR2, TRIM5, DVL2, RHOU, ARRB1, RAB3A, REV1, ERLEC1, MIMS2, BFAR, MORN3, RAD50, BRD9, CHPF2, FAF2, RACGAP1, SART3, DYNC1LI1, PPTC7, CDYL, DDB1, ERCC2, CAV2,
FSCN3, FRMD4A, STAP1, TIMM29, ULK4, PPP1R21, SH2D1A, CRADD, TCOF1, TRAF2, RBM33, ZNF432, GRB10, MIS18A, HSPA8, LRRC4C, TRAF1, TRIM17, IQSEC2, NCSTN, COL1A2, MOB4, FKBP5, ATP1B2, DDX20,
ARHGAP26, TRIM22, ACAD9, ATP1B1, ATP1B3, DDX6, BRCA2, BCL10, NCK1, SNAPIN, NOLC1, MLPH, CBX5, TRADD, CEP97, BCL3, INSC, MEN1, TOMM70, GORAB, CRK, TTC1, JCHAIN

Genes annotated directly: enables, IBA (131):
- PSMD2 (proteasome 26S subunit ubiquitin receptor, non-ATPase 2)
- KCTD8 (potassium channel tetramerization domain containing 8)
- REPS2 (RALBP1 associated Eps domain containing 2)
- ATXN7 (ataxin 7)
- EFCAB10 (EF-hand calcium binding domain 10)
- SYNPO2L (synaptopodin 2 like)
- ATXN7L1 (ataxin 7 like 1)
- DNAJC13 (DnaJ heat shock protein family (Hsp40) member C13)
- FGA (fibrinogen alpha chain)
- WDR45B (WD repeat domain 45B)
- PATL1 (PAT1 homolog 1, processing body mRNA decay factor)
- LOC716188
- KCTD15 (potassium channel tetramerization domain containing 15)
- SNX17 (sorting nexin 17)
- ARPC5L (actin related protein 2/3 complex subunit 5 like)
- SHC3
- GRB7 (growth factor receptor bound protein 7)
- KCTD12 (potassium channel tetramerization domain containing 12)
- CLNK (cytokine dependent hematopoietic cell linker)
- SHC2
- LIN7A (lin-7 homolog A, crumbs cell polarity complex component)
- LIN7B (lin-7 homolog B, crumbs cell polarity complex component)
- DTL (denticleless E3 ubiquitin protein ligase homolog)
- SPOCD1 (SPOC domain containing 1)
- KCTD11 (potassium channel tetramerization domain containing 11)
- AAAS (aladin WD repeat nucleoporin)
- GOLGA5 (golgin A5)
- CNKSR3 (CNKSR family member 3)
- IPCEF1 (interaction protein for cytohesin exchange factors 1)
- PEX5L (peroxisomal biogenesis factor 5 like)
- CCDC136 (coiled-coil domain containing 136)
- ERG28 (ergosterol biosynthesis 28 homolog)
- CEP170B (centrosomal protein 170B)
- PFDN2 (prefoldin subunit 2)
- BECN2 (beclin 2)
- SH2D4A (SH2 domain containing 4A)
- SYNPO2 (synaptopodin 2)
- KCTD19 (potassium channel tetramerization domain containing 19)
- KCNRG (potassium channel regulator)
- SHC4
- SH2D2A (SH2 domain containing 2A)
- CEP170 (centrosomal protein 170)
- ATXN7L2 (ataxin 7 like 2)
- CD2AP (CD2 associated protein)
- MNMIP1 (manchette microtubule inner protein 1)
- COX7A2L (cytochrome c oxidase subunit 7A2 like)
- ELOC (elongin C)
- STRIP2 (striatin interacting protein 2)
- ORC4 (origin recognition complex subunit 4)
- PSMD1 (proteasome 26S subunit, non-ATPase 1)
- WIPI2 (WD repeat domain, phosphoinositide interacting 2)
- VPS18 (VPS18 core subunit of CORVET and HOPS complexes)
- SH3GL2 (SH3 domain containing GRB2 like 2, endophilin A1)
- APBB1IP (amyloid beta precursor protein binding family B member 1 interacting protein)
- SH2D6 (SH2 domain containing 6)
- SH3GL1 (SH3 domain containing GRB2 like 1, endophilin A2)
- RANBP9 (RAN binding protein 9)
- MAGI1 (membrane associated guanylate kinase, WW and PDZ domain containing 1)
- SORBS3 (sorbin and SH3 domain containing 3)
- PEX3 (peroxisomal biogenesis factor 3)
- KCTD4 (potassium channel tetramerization domain containing 4)
- THOC5 (THO complex subunit 5)
- KCTD16 (potassium channel tetramerization domain containing 16)
- AIMP2 (aminoacyl tRNA synthetase complex interacting multifunctional protein 2)
- ILK (integrin linked kinase)
- TMED8 (transmembrane p24 trafficking protein family member 8)
- RIMBP2 (RIMS binding protein 2)
- STRN (striatin)
- A0A5F7ZQN8
- KIAA1614 (KIAA1614)
- KCTD18 (potassium channel tetramerization domain containing 18)
- VPS11 (VPS11 core subunit of CORVET and HOPS complexes)
- SH3KBP1 (SH3 domain containing kinase binding protein 1)
- RAPH1 (Ras association (RalGDS/AF-6) and pleckstrin homology domains 1)
- ITSN2 (intersectin 2)
- GRB14 (growth factor receptor bound protein 14)
- VBP1 (VHL binding protein 1)
- PARD6G (par-6 family cell polarity regulator gamma)
- LCP1 (lymphocyte cytosolic protein 1)
- MAGI3 (membrane associated guanylate kinase, WW and PDZ domain containing 3)
- EPC2 (enhancer of polycomb homolog 2)
- ITSN1 (intersectin 1)
- F6ZX97
- HSH2D (hematopoietic SH2 domain containing)
- PARD6B (par-6 family cell polarity regulator beta)
- COX7A1 (cytochrome c oxidase subunit 7A1)
- BAIAP2
- SH3GLB1 (SH3 domain containing GRB2 like, endophilin B1)
- AP3B1
- SAGE1 (sarcoma antigen 1)
- CNKSR2 (connector enhancer of kinase suppressor of Ras 2)
- LCP2 (lymphocyte cytosolic protein 2)
- TMEM43 (transmembrane protein 43)
- KCTD7 (potassium channel tetramerization domain containing 7)
- EHD2 (EH domain containing 2)
- SH3BGRL2 (SH3 domain binding glutamate rich protein like 2)
- MNAT1 (MNAT1 component of CDK activating kinase)
- PHAX
- EPS15 (epidermal growth factor receptor pathway substrate 15)
- EHD3 (EH domain containing 3)
- PATL2 (PAT1 homolog 2)
- AP1B1
- RAD52 (RAD52 homolog, DNA repair protein)
- EPS15L1 (epidermal growth factor receptor pathway substrate 15 like 1)
- SORBS2 (sorbin and SH3 domain containing 2)
- EPC1 (enhancer of polycomb homolog 1)
- PLS1 (plastin 1)
- LOC715641 (oligosaccharyltransferase complex subunit OSTC)
- DPCD (deleted in primary ciliary dyskinesia homolog)
- SNX31 (sorting nexin 31)
- RANBP10 (RAN binding protein 10)
- ANK3 (ankyrin 3)
- INTS6L (integrator complex subunit 6 like)
- TCHH (trichohyalin)
- GID8 (GID complex subunit 8 homolog)
- NDST1 (N-deacetylase and N-sulfotransferase 1)
- EDARADD (EDAR associated death domain)
- SH3D19 (SH3 domain containing 19)
- SH2D7 (SH2 domain containing 7)
- REPS1 (RALBP1 associated Eps domain containing 1)
- PDZD11 (PDZ domain containing 11)
- SLMAP (sarcolemma associated protein)
- SH3GL3 (SH3 domain containing GRB2 like 3, endophilin A3)
- BAIAP2L2
- A0A5F8ABS2
- AP4B1
- BAIAP2L1
- COX7A2 (cytochrome c oxidase subunit 7A2)
- NDC1 (NDC1 transmembrane nucleoporin)
- CEP55 (centrosomal protein 55)
- AP3B2

Genes annotated directly: enables, IBA; IEA (28):
- STRN4 (striatin 4)
- STRN3 (striatin 3)
- TMA16 (translation machinery associated 16 homolog)
- INTS6 (integrator complex subunit 6)
- TMEM70 (transmembrane protein 70)
- PARD6A (par-6 family cell polarity regulator alpha)
- CEP152 (centrosomal protein 152)
- EHD4 (EH domain containing 4)
- CNKSR1 (connector enhancer of kinase suppressor of Ras 1)
- CSTPP1 (centriolar satellite-associated tubulin polyglutamylase complex regulator 1)
- WIPI1 (WD repeat domain, phosphoinositide interacting 1)
- CCDC134 (coiled-coil domain containing 134)
- SRRT (serrate, RNA effector molecule)
- STRIP1 (striatin interacting protein 1)
- XK (X-linked Kx blood group antigen, Kell and VPS13A binding protein)
- APH1A (aph-1 homolog A, gamma-secretase subunit)
- SNX27 (sorting nexin 27)
- MCUR1 (mitochondrial calcium uniporter regulator 1)
- PEX14 (peroxisomal biogenesis factor 14)
- INTS4 (integrator complex subunit 4)
- RPTOR (regulatory associated protein of MTOR complex 1)
- HCST (hematopoietic cell signal transducer)
- BECN1 (beclin 1)
- MSL1 (MSL complex subunit 1)
- TMEM81 (transmembrane protein 81)
- APH1B (aph-1 homolog B, gamma-secretase subunit)
- ICE1 (interactor of little elongation complex ELL subunit 1)
- NUFIP1 (nuclear FMR1 interacting protein 1)

Genes annotated directly: enables, IEA; IBA (5):
PLIN1, NIPSNAP1, OSTC, NIPSNAP2, TRAF3IP3

GO term: protein-macromolecule adaptor activity
An adaptor activity that brings together two or more macromolecules in contact, permitting those molecules to function in a coordinated way. The adaptor can bring together two proteins, or a protein and another macromolecule such as a lipid or a nucleic acid.
Identifier: GO:0030674
Synonyms: protein binding, bridging
Parent terms: is a molecular adaptor activity
Child terms with annotated genes: guanyl-nucleotide exchange factor adaptor activity (1); soluble NSF attachment protein activity (3); SNAP receptor activity (35); cytoskeletal adaptor activity (30); signaling adaptor activity (122); protein-membrane adaptor activity (59); ubiquitin-like protein reader activity (21); cargo adaptor activity (34); chromatin-protein adaptor activity (130); kinetochore adaptor activity (3); protein-RNA adaptor activity (35); molecular condensate scaffold activity (49); enzyme-substrate adaptor activity (173); autophagy cargo adaptor activity (4)
